remethylation pathway of homocysteine metabolism - cobalamin dependent
Homo sapiens, Rat Genome Database Pathway Ontology annotations

The predominant route of homocysteine remethylation to methionine that requires the 5-methyl tetrahydrofolate 1 carbon donor and as such, engages folate metabolism.

Identifier: PW:0000399
Parent terms: part of homocysteine metabolic pathway
Evidence codes: ISS sequence or structural similarity; TAS traceable author statement

Genes annotated directly (3):
- MTRR (5-methyltetrahydrofolate-homocysteine methyltransferase reductase): TAS PMID:15979034; TAS PMID:20814827
- MTR (5-methyltetrahydrofolate-homocysteine methyltransferase): TAS PMID:20814827; ISS PMID:15845641
- MTHFR (methylenetetrahydrofolate reductase): TAS PMID:20814827
